# NONHSAG028360

Organism: Homo sapiens
Source: miEAA, NPInter mature

microRNAs (35):
- hsa-miR-103a-2-5p
- hsa-miR-1271-3p
- hsa-miR-130a-3p
- hsa-miR-130b-3p
- hsa-miR-152-3p
- hsa-miR-182-3p
- hsa-miR-184
- hsa-miR-187-3p
- hsa-miR-195-3p
- hsa-miR-216a-3p
- hsa-miR-27b-3p
- hsa-miR-300
- hsa-miR-301a-3p
- hsa-miR-301b-3p
- hsa-miR-34a-3p
- hsa-miR-34c-5p
- hsa-miR-3666
- hsa-miR-3681-3p
- hsa-miR-369-3p
- hsa-miR-374a-3p
- hsa-miR-374b-3p
- hsa-miR-381-3p
- hsa-miR-4295
- hsa-miR-431-5p
- hsa-miR-449a
- hsa-miR-449b-3p
- hsa-miR-454-3p
- hsa-miR-485-3p
- hsa-miR-494-3p
- hsa-miR-495-3p
- hsa-miR-532-3p
- hsa-miR-539-3p
- hsa-miR-5688
- hsa-miR-665
- hsa-miR-96-5p
